GO term: S-methyl-5-thioribose-1-phosphate isomerase activity
Species: Macaca mulatta
Database: Gene Ontology annotations
Description: Catalysis of the reaction: S-methyl-5-thio-alpha-D-ribose 1-phosphate = S-methyl-5-thio-D-ribulose 1-phosphate.
Identifier: GO:0046523
Synonyms: 5-methylthioribose-1-phosphate isomerase activity
Parent terms: is a intramolecular oxidoreductase activity, interconverting aldoses and ketoses
Aspect: molecular function
Evidence codes: IBA biological aspect of ancestor; IEA electronic annotation

Genes annotated directly (1):
- MRI1 (methylthioribose-1-phosphate isomerase 1): enables, IEA; IBA
